# poly(A) binding

Organism: Dictyostelium discoideum
Source: Gene Ontology annotations
Aspect: molecular function
Evidence codes: IBA biological aspect of ancestor; IEA electronic annotation; ISS sequence or structural similarity

Binding to a sequence of adenylyl residues in an RNA molecule, such as the poly(A) tail, a sequence of adenylyl residues at the 3' end of eukaryotic mRNA.

Genes annotated directly (3):
- DDB_G0270816 (hypothetical protein): enables, IEA
- ddx1 (DEAD/DEAH box helicase): enables, ISS
- pabpn1 (polyadenylate-binding protein 2): enables, ISS; IBA

Genes annotated directly: enables, IBA (6):
DDB_G0274523, DDB_G0275459, DDB_G0292472, pabpc1A, pabpc1B, pan3

Identifier: GO:0008143
Synonyms: poly(A) binding, within an RNA molecule; poly(rA) binding; poly-A binding; polyadenylate binding
Parent terms: is a poly-purine tract binding
